Regulator (lncRNA or gene): SFMBT2 (Scm like with four mbt domains 2)
Species: Homo sapiens
Database: LncTarD

Negatively regulated targets (1):
- LncRNA-Y5: Hepatocellular carcinoma, cell proliferation(+); PMID 34869051
